PMC7304214-40170 2020 217 MOESM6 ESM.xlsx-Lipid Signaling 13E DOWN-Li Et Al 2018 GSE88752 Linking Prostate Cancer Cell AR Heterogeneity To Distinct Castration And Enzalutamide Responses
Homo sapiens, Enrichr library Rummagene signatures

Study: PMC7304214, GSE88752
Set type: gene sets mined from supplementary tables of open-access papers
Resource: https://rummagene.com/

Labelled down (19):
ABHD3, ACER2, FGFR3, FNBP1, GNAQ, LYN, MAP2K1, PLA2G4D, PLA2G4F, PLCB2, PLCB4, PLD6, PRKCH, PTGER4, RAPGEF3, RPS6KA3, SGPP1, SMPD1, SMPD3
